Organism: Homo sapiens
Source: Enrichr library Allen Brain Atlas 10x scRNA 2021
Set type: marker genes of a cell type
Resource: https://portal.brain-map.org/

Up-regulated or higher (64):
- ADGRG1 (adhesion G protein-coupled receptor G1)
- RHOB (ras homolog family member B)
- ZHX3 (zinc fingers and homeoboxes 3)
- BAZ2B (bromodomain adjacent to zinc finger domain 2B)
- AMZ2 (archaelysin family metallopeptidase 2)
- TPD52L1 (TPD52 like 1)
- ZNRF3 (zinc and ring finger 3)
- GLIS3 (GLIS family zinc finger 3)
- GNAQ (G protein subunit alpha q)
- PSD2 (pleckstrin and Sec7 domain containing 2)
- ARHGAP24 (Rho GTPase activating protein 24)
- GPAM (glycerol-3-phosphate acyltransferase, mitochondrial)
- PLCG1 (phospholipase C gamma 1)
- RGS20 (regulator of G protein signaling 20)
- CABLES1 (Cdk5 and Abl enzyme substrate 1)
- PAMR1 (peptidase domain containing associated with muscle regeneration 1)
- GRAMD2B (GRAM domain containing 2B)
- C2orf72 (chromosome 2 open reading frame 72)
- TPCN1 (two pore segment channel 1)
- MICALL2 (MICAL like 2)
- ATP1B2 (ATPase Na+/K+ transporting subunit beta 2)
- MSI2 (musashi RNA binding protein 2)
- PLPP3 (phospholipid phosphatase 3)
- DDX17 (DEAD-box helicase 17)
- HPSE2 (heparanase 2 (inactive))
- ZFHX4 (zinc finger homeobox 4)
- ARHGEF26 (Rho guanine nucleotide exchange factor 26)
- PHF21B (PHD finger protein 21B)
- SLC4A4 (solute carrier family 4 member 4)
- GPM6A (glycoprotein M6A)
- MT3 (metallothionein 3)
- OPHN1 (oligophrenin 1)
- MIR9-1HG (MIR9-1 host gene)
- SHROOM3 (shroom family member 3)
- LRIG1 (leucine rich repeats and immunoglobulin like domains 1)
- RANBP3L (RAN binding protein 3 like)
- CLU (clusterin)
- PARD3B (par-3 family cell polarity regulator beta)
- LRP4 (LDL receptor related protein 4)
- HIF3A (hypoxia inducible factor 3 subunit alpha)
- NEBL (nebulette)
- LIFR (LIF receptor subunit alpha)
- HIP1R (huntingtin interacting protein 1 related)
- LOC105376917 (uncharacterized LOC105376917)
- ZHX2 (zinc fingers and homeoboxes 2)
- GPC5 (glypican 5)
- RFX4 (regulatory factor X4)
- ABLIM1 (actin binding LIM protein 1)
- PTN (pleiotrophin)
- PHLPP1 (PH domain and leucine rich repeat protein phosphatase 1)
- SLC1A2 (solute carrier family 1 member 2)
- SFXN5 (sideroflexin 5)
- POFUT3 (protein O-fucosyltransferase 3)
- COL5A3 (collagen type V alpha 3 chain)
- CST3 (cystatin C)
- MTSS2 (MTSS I-BAR domain containing 2)
- TTYH1 (tweety family member 1)
- NCAN (neurocan)
- SNTA1 (syntrophin alpha 1)
- ADGRV1 (adhesion G protein-coupled receptor V1)
- CRB1 (crumbs cell polarity complex component 1)
- LOC105375405
- MACF1 (microtubule actin crosslinking factor 1)
- GLUL (glutamate-ammonia ligase)

Down-regulated or lower (880):
GALNT7, NRXN3, MGAT5, VEZT, PPM1K, NLGN4X, MAP2, RABGEF1, RIMS1, PIAS2, CD47, CACUL1, SDCCAG8, ROBO1, DIS3L2, ZMYND8, CADPS, LCOR, MICU3, TAF15, PPP1R12B, FAM135A, SMAD4, ZNF292, RBM26,
DKK3, BTBD9, ARMC2, CAMK1D, OPA1, ZMYND11, ZNF451, BIRC6, CDC14B, NDFIP1, VAPA, ANKRD10, FCHSD2, FOXP1, NAV1, SUGP2, TTC19, PTPRD, NUCKS1, DNM1L, KPNA3, IMMP2L, JPX, WNK1, SPEN,
CSNK1A1, DLGAP1, PHF3, DOP1A, CCDC91, LOC642776, PKD1, LRRC37A3, DMXL1, TMEM259, PPP3R1, PDE8B, MPRIP, SENP6, CUL3, PPA2, ZSWIM5, HP1BP3, PKIA, CLIP4, PPM1L, FOCAD, CLIP1, MAP4K5, RNR2,
RFX7, AGBL4, SPPL3, PHF20L1, ATM, GOLM2, CAMTA1, TRIP12, KIDINS220, STAG1, ASTN1, JAK1, ATP6V1H, PPFIA2, ICA1L, INO80D, ENAH, TMEM132B, ERC1, ZNF280D, ZNF248, ARHGEF9, HSP90AA1, MEMO1, CYFIP2,
CDK14, EP300, TRIO, HIVEP3, RAP1GDS1, ACER3, GPBP1, HSP90AB1, KATNBL1, AMBRA1, XPR1, ATRX, PJA2, CLTC, RNF19A, TTC3, RBFOX2, KMT5B, PPM1B, MAP2K5, PDE8A, COP1, QTMAN, EHBP1, UNC79,
EFR3A, TNRC18, CAMK2B, RGL1, EWSR1, FNIP1, LOC105376066, TANC2, YAF2, ARMC8, ATRN, PKM, EIF4G3, PHF21A, UBR3, PCBP1-AS1, GTF2I, ANO5, TSC22D1, SOS1, ANKRD17, TULP4, MAPRE2, NCOR1, R3HDM1,
ANO10, UBE2H, SNX14, SREK1, KPNA5, PIKFYVE, THRB, MAPK8, CASD1, VPS13B, VWA8, EXOC1, RSRP1, PCCA, TFDP2, RCOR3, CD46, FBXL5, SLC25A12, FNDC3A, RAB2A, MEF2A, NME7, XRCC5, WDFY3,
DIPK1A, AAK1, KDM5A, ZNF518A, SETD5, NIPBL, INTS6, TSPAN5, PRNP, MYCBP2, TPT1-AS1, UNC5C, TAB2, PDS5A, UBE2D3, USP47, EEA1, PPP1CB, HDAC8, RBM6, MDN1, HCG17, XRN1, RPRD2, ATF7IP,
TTC7B, SESN1, TMEM131, TET2, PALS2, MAP3K13, MT-CYB, MT-ND4, PEBP1, TMEM135, RASA2, FOXJ3, RABGAP1, PPP3CB, USP15, HNRNPC, USP34, ATOSA, TRAPPC9, OTUD7A, PCBP2, GUSBP1, CEP112, NAP1L1, NALCN,
HNRNPH1, GOLGA8B, MRPS25, LOC101929713, SPECC1, SPTBN1, ARL6IP1, GLG1, MSRA, PCNX4, SPIDR, RERE, ANKRD36, CWC27, CDC27, NRIP1, ANKH, SRSF11, SAT2, FAM168A, CUL5, MIR3936HG, EEF1A1, AIG1, NPTN,
LONP2, WAC, ZNF609, RBPJ, DNAAF9, LRRTM4, MACROD2, HNRNPDL, APOO, DCAF6, PTBP2, FAR1, KAT6B, RB1CC1, ABI2, ZFAND3, ARHGEF7, TBCK, HUWE1, MLLT3, PHKB, PRKDC, XPO1, MARK3, ANKRD26,
CCDC88A, TENM4, HECTD1, CAMK2D, SIPA1L1, PIAS1, TCF25, AFF4, ATXN10, LOC105378797, STAU2, BLTP1, ANKRD12, FARS2, CPSF7, SPIN1, RALGPS1, RPS6KC1, BRWD1, PIBF1, RUNX1T1, APPBP2, NF1, SMG1, RSF1,
CHCHD3, ZDHHC17, PUM2, H3-3B, FUT8, MNAT1, DZIP3, SMA4, ARID1B, HIVEP2, TTC17, SOBP, MAPT, PPP2R2C, TRIM33, RABGAP1L, MTREX, PSPC1, DENND4C, TOP2B, HNRNPA2B1, WDR7, RBM5, SHPRH, PICALM,
PDS5B, MYO5A, NDRG4, MT-CO3, TBCA, ZDHHC21, ANKRD11, TLK1, ATP2C1, NR3C1, CEP350, AGAP1, ASH1L, HACD3, DMTF1, BTRC, PKN2, CDKAL1, PAPOLA, SETX, SMCHD1, LINGO1, ATE1, FTH1, C1orf21,
CYRIA, TBC1D22A, FTO, BABAM2, AKAP9, ERCC6L2, SRPK2, ARGLU1, RBFOX1, RNF150, CNOT2, FXR1, STX8, GNAS, NRDC, IQSEC1, PDE4DIP, MICAL3, UBR5, ALDOA, TRIM2, RASA1, GPATCH8, MIR9-2HG, PCMTD1,
ZNF148, SLTM, ARB2A, ANKIB1, GARNL3, BCAS3, SYT1, NSF, DYNC2I1, SELENOW, IFT172, TCF12, NEGR1, NR1D2, PHC3, PDSS2, POGZ, KIAA0319L, SETD2, CBR4, INPP5F, TBL1XR1, LARP4B, AUH, UBE3A,
CTTN, ZNF782, MAGI1, ZMYM2, DPYSL2, SIK2, JAKMIP2, CEP192, AHI1, EPS15L1, WDPCP, BMPR2, PACS1, SGMS1, PURG, SEPTIN11, NKTR, PLD3, RB1, RNF115, UPF3A, PCM1, TUT4, FBXO11, ATXN2,
KPNA1, TSPAN3, EXOC6B, PCF11, NNT, NPIPB4, UMAD1, DDX5, MAP7, MBNL1, PUM1, TRA2A, RAB3GAP2, KALRN, ADNP, PPP1R9A, PRRC2C, GALNT2, FAAH2, ATXN1, PIK3C3, CHD6, ACACA, USP24, CPLANE1,
RAPGEF6, CALM1, NPDC1, GRAMD1B, MARK1, GPI, RNF130, SRSF1, DOCK3, RBM39, PKD2, TBC1D32, FBXW7, SCMH1, YTHDC2, MAPK1, PHF14, KIF21A, KIFAP3, LRRFIP2, PIK3CA, LDLRAD4, NEMF, MED13L, PPP6R2,
HSPA8, TRAF3IP2-AS1, RTN3, RAB7A, DPP8, NBEA, HERC4, PDCD6IP, IGF1R, CSPP1, MON2, CASK, RBM25, TRIM44, LUC7L, DPY19L1P1, GSK3B, NKAIN2, CEP170, NBEAL1, REV1, MICU2, EPB41L5, RUFY3, KANSL1,
RPAP2, NSD1, TJP1, XKR6, MIB1, LRRC49, CDK13, APBA2, CREBZF, LINC00674, ARFGEF1, MYO9A, TIA1, PAN3, NBAS, BACH2, UNC5D, ZNF644, ZNF638, NOVA1, COG5, N4BP2L1, ATP9B, KDM6A, TRIP11,
RABEP1, INSR, MEF2C, ATAD2B, DICER1, CNNM2, LOC105377866, DYNC1H1, KCNQ3, KIAA1328, NEK1, ARNT2, TNKS2, SSH2, EXT1, VTI1A, ADK, UBR1, FOXO3, EPC2, KLC1, TMEM232, MBD5, GOLGA4, SBF2,
MT-CO2, SOS2, VPS8, ENOX1, PHACTR1, KLHL24, PEX5L, HSD17B12, FNBP4, SNX13, DYRK1A, ANKS1B, FTL, GIGYF2, TENT2, ATP2B2, OSBPL1A, ZNF254, EVI5, SCAPER, FER, ATP2B1, ITFG1, EML6, FAM193A,
PPARGC1A, PTPRA, BRAF, MDM4, SARAF, DIP2B, VPS13C, UBXN4, OXR1, LMBRD1, FRYL, OSBPL9, ACAP2, TACC1, PAFAH1B1, CREBBP, TBC1D5, FAM66A, PTPN4, LARGE1, DNAJC1, GOLGA8A, SNAP91, DMXL2, TTC14,
SCLT1, OCIAD1, ROCK2, CSMD1, ULK4, DNM3, KIF3A, DCAF5, WDR70, ATP8A1, MPDZ, DIP2C, CNOT4, FBXL17, SPAG16, TFCP2, ARHGEF11, DYM, CALM2, SFPQ, RAD50, AKAP6, WASHC4, LOC100133091, RANBP9,
BPTF, RIC1, ZEB2, PSMA1, FUS, MTA3, PSAP, PRICKLE2, MT-CO1, GNAO1, BTAF1, SPOCK1, MATR3, NFAT5, ROCK1, KAT6A, TOP1, AGO3, HERC1, PPP3CA, ST3GAL3, GNB1, PPP1R12A, ELF2, CDK8,
PRKACB, ITM2B, LUZP1, FRMD5, U2SURP, ARMCX4, NPEPPS, ANKRD36C, SEPTIN2, EXOC4, SRSF2, TMOD2, MARCHF6, DAAM1, CELF1, ZNF207, RAB6A, SKIC3, CMIP, MAPKAP1, RALGAPA1, USP33, THOC2, DENND5B, EIF4A2,
BTBD7, TNKS, ARHGAP26, AOPEP, LRBA, SPAG9, SUPT3H, WSB1, VPS13D, DENND4A, LRCH3, TRPM7, SEC62, COMMD10, PHIP, VPS45, SLMAP, DMD, DCUN1D4, SPIRE1, PPP6R3, CNKSR2, MED13, NUFIP2, FBXL20,
NR2F1-AS1, KDM4C, RNF13, CCDC7, ZRANB1, KMT2E, CCAR1, HOOK3, KIAA0232, LARP1, TASOR2, FBXW11, PRKCE, CACNB4, FAM13B, KIF9-AS1, NCKAP1, GRID1, ATG7, URI1, SPTAN1, AFDN, ZNF532, CAMSAP2, ZFR,
SENP7, CCSER2, TBC1D19, CACNA2D3, FRMD4A, MAN1A2, SLC44A1, RNF38, MEG3, HMBOX1, CHPT1, CLSTN1, FAM204A, OGA, SETBP1, RAB3GAP1, MAGED1, RTN4, GRK3, STRN3, ATXN7L1, EPC1, ADAM10, ABHD2, LOC102724356,
AFG1L, DNAJB14, KTN1, PLEKHA5, SUN1, HELZ, ACSL3, CBFA2T2, SUZ12P1, SPRED2, SACS, SPART, PI4KA, NUTM2B-AS1, JMJD1C, BICD1, ME1, RIC3, PCNX1, ZKSCAN1, NCOA2, TRPC1, YWHAE, ZC2HC1A, TTBK2,
CLASP1, MAP2K4, ACYP2, CCNY, TNRC6B, BBS9, ARID4A, CHL1, MT-ATP6, GLCCI1, BCLAF1, NSMAF, SLC25A36, SGCE, UBE2K, TRAPPC12, RAPGEF2, AVL9, PTK2, ZRANB2, MAP1B, ARIH1, SNAP25, ARHGEF12, ATP1B1,
HNRNPU, ZCCHC7, PSMA3-AS1, ASAP1, SCFD1, SMAP1, TMEM178B, UBR2, ZFYVE9, HECTD4, LYST, CPEB3, INVS, NFIX, RGS7, CCNI, ZZZ3, PPP2R5C, FAF1, SYT11, SESTD1, ST7, LIMCH1, SCAF8, ZEB1,
RELCH, NSMCE2, RBM33, NSD3, SSBP2, MSH3, UBE4B, USP32, RHOT1, ZNF407, PBRM1, KDM2A, ZFYVE16, HNRNPK, PCGF5, MAP4K3, NRG2, TMCC1, MTDH, WDR17, TAOK1, ATP2A2, PSMD1, THADA, NEDD4L,
PTEN, ECPAS, ZMYM4, HERC2, RAB28, R3HDM2, MLLT10, ARHGAP21, UBE2E2, RICTOR, LUC7L3, TNRC6C, LOC100506990, ARID4B, NOL4, BRD10, UGGT2, PPP2CB, UBN2, FTX, CACNA1C, ACTB, ARIH2, MRTFB, CTNNB1,
POLK, PREPL, KMT2A, FAM185A, LSM14A

Gene list: Human Astro L1-6 FGFR3 PLCG1
